Organism: Homo sapiens
Source: ChEA3, ENCODE ChIP-seq library
Content: genes bound by the factor in one ENCODE ChIP-seq experiment

Putative targets (2079):
SNORD43, YPEL3, PDLIM3, CCDC9, PLSCR1, PI4K2A, CBY3, SLC17A2, MIR548H2, PDCD6IP, THAP9, CLCN3, H3C3, HYAL4, STRIP1, ACTR3C, NEK2, RICTOR, LGR5, TEKT1, H2BC7, UROC1, MIR4437, REEP5, NRAD1,
HYAL3, TLE3, ZFAND3, ISG20, NUDT2, GNG4, RHBDF2, TREML1, TMEM39B, FCHO2, PCGF5, COX20, HELZ, BPTF, CDKL4, CBLB, CDC23, SYS1, IGFALS, FLCN, RIBC2, QRSL1, ABCG8, MFGE8, ADIPOQ,
BCL9, DAGLB, VPS4A, SDCBP2, CENPE, CNKSR3, H3C4, PIM1, SPAST, CNIH1, CLGN, DDI2, IL13RA1, SLC19A2, CXCL17, NAGPA, XRN1, STRN3, ABAT, NHLRC3, BEND3, TMEM232, HSP90AA1, STEAP2, SH3YL1,
ARPC4-TTLL3, ESF1, ARID1B, RAD23B, FBXO33, ZFP91, SPC24, GPR160, SPACA5, COPE, CCNA2, HP1BP3, EPS8L2, IREB2, ATAD5, PPDPF, SLC22A10, OGA, DAPK3, LINC00313, DCAF11, ALDH6A1, SNORA50C, TMEM192, RNF44,
CA8, LAP3, SLC25A36, NKAP, ZNF443, CHIC2, ST20, NR2F2, SRPK1, TRIM24, SETD1A, KDM6A, MBTD1, EIF4EBP3, IQGAP2, FGL1, BCL2L11, IFT52, BAG1, TRIM34, POLQ, ABCC11, SPIRE2, DCAF17, GMFB,
CEPT1, SPAG1, PROS1, MPHOSPH6, MYO9B, SPDEF, RTN4IP1, SLC35D2, CPSF2, FABP1, RPL18A, G3BP2, BCAS2, ATG2A, PIP4K2B, ERC1, CEP68, MIR4729, CHI3L2, CIAO2A, FOXQ1, FOXA1, USP48, HMGCS2, TMCO6,
PUM1, FBXL3, PEX13, SLC38A2, ANG, OSBPL2, ALB, IFT38, NDUFC1, SNTB2, APOA1, UROS, CRK, ANKRD13A, RSL1D1, OR4K2, RSPH14, TRAPPC8, ARSF, IFITM2, SIRT4, KIF3B, VIT, TATDN3, MIR4734,
SF3B5, CISD2, CDKAL1, ARB2A, ZNF250, SLC7A6, SLC30A1, KMT5C, UBE2K, PERP, TPH1, UBE2A, CCNG1, AKIRIN2, MCEE, MIR4775, CNNM2, MIR4648, SLC25A33, EMBP1, HBP1, SCRN3, PHF14, RPS12, MED30,
EGOT, MIR3926-1, PDE12, DDX19B, H2AC6, LFNG, SELENOI, HPN, AKT2, EEF1D, KLHL24, ASPA, ZNF326, CXCL2, STARD10, MIR4708, SPATA17, ING3, DYNLT2, SNRPE, USP9Y, OR9Q1, BOK-AS1, RGPD8, COLEC12,
MOGAT3, MARCHF6, FEM1B, SERPINA11, APOB, HGSNAT, SLC22A9, CDKN2AIP, TAS2R19, MIR4442, TFB2M, AMBP, SPAG8, MAK, GALM, ALDH5A1, MAN2C1, DKK1, CDK12, ZNF511, PAXIP1, CYLD, XRN2, BMPR2, DOP1B,
CYP4F3, HDHD2, NHSL1, KIF11, ALDH3A2, GATA6, SMAD2, NDUFS6, UAP1, TLE1, MAB21L3, ENO1, UBE2Q2P1, CPN1, KIAA0586, ORM1, MTMR14, APOF, ZNRF1, H2BC3, A1CF, TMEM51, GTPBP10, YWHAEP7, TMEM126B,
H2AC13, AKAP1, CLCN4, TYMP, GEMIN8P4, BBS4, NFATC3, THPO, TOMM20, NEMP2, VNN3P, H2BC11, PELI2, CDKN1B, ANKMY2, TAF10, CDIPT, SGK2, NDRG1, CMIP, VCF1, AKAP10, ATP5MG, STAR, C4BPB,
CCDC146, POR, AHCY, TAOK1, NAPG, ANGPTL1, HNMT, NAA20, AP2A1, DCDC1, UFSP2, CYBA, OTUD1, SEC14L4, PIGK, DNAJA1, SKA2, ST7-OT4, IKZF3, ERRFI1, CTDP1, TOMM20L, TM4SF1, H2AC7, GPR135,
ZNF266, CSDE1, CX3CL1, CLNS1A, PALB2, ANKRD49, HDAC4, APOA5, FOS, USP8, SH3PXD2A, UBE2B, ZBTB4, BCL2L13, HAUS8, CALD1, PRKCI, BRAF, RTN3, IBA57, ZNF821, SMC1B, ENO1-AS1, CNBP, RNU11,
CDCA2, DIAPH1, NUDT17, SS18, RBMS1, KRTAP3-1, TESK2, PDE4D, LINC00261, SMAD6, KHNYN, STRN, ST6GALNAC6, ZBTB1, TNRC18, ATF6, FNDC3B, RILP, NDE1, OSR2, NUB1, LARP1B, PNPLA7, AFMID, SLC28A1,
TUBGCP6, DSE, SLTM, CYP4A11, TMEM135, GSTA7P, PSAP, KIF24, DRC12, LUC7L2, TSNARE1, PPOX, ZCCHC8, TMT1A, NAT8, PTPMT1, PLIN2, HELQ, RNF122, REPS1, FAM43A, SYP, SLC5A9, SP5, NR2F1,
LEO1, MALT1, MIR654, BCL6, SLC35E2A, PHLDB2, PRR15L, SKP2, DIP2C, MXD1, DYNLT4, MBL2, FMNL2, TBC1D15, CARD8-AS1, BATF, GBP3, TRMT61A, SRXN1, DHX40, LINC00189, SLC35H1, DRG1, DYNLRB2, DNAJB14,
ALS2, SLC20A2, CMPK1, EP300, TBL1X, UCKL1, TBP, RRP7A, DUSP1, JMY, HSD17B4, PATZ1, SUCLG1, PLEKHA8, BET1, TSEN34, LCORL, KRT19, FAM186A, ATP6V0CP3, UBQLN3, COMMD3-BMI1, CTSL, CLPX, CDK10,
H2BC14, ALG1L2, CREB3L4, PLAAT5, RHBG, H2BC13, LIN28B, CILK1, TRNP1, UBN2, ETFB, HEATR5B, CFLAR-AS1, ISX, GYG2, ZHX1, HIGD1A, SERPINA7, DNMBP, SULT1C2, SACK1G, ITGB1BP2, MRI1, ST3GAL6, NKD1,
ALLC, CSF3, LINC00265, UBE3A, RPSA, MARCHF8, SMPDL3A, G2E3, ZNF362, PARP4, IL1RAP, RASSF9, SPRY1, IMPA2, AKR1C3, ITIH1, ZDHHC5, ZNF213, LRRC46, RHOBTB3, ZNHIT6, IDH1, FEZF1, SERPINE1, SLC39A10,
CPOX, RASGEF1A, APOA2, MDM2, EWSR1, UTP3, HERC5, EPB41L2, CDCA7, MTMR12, OPA3, CMTM6, PCBP1-AS1, ZFAND4, ODC1, MTERF3, PLA2G12B, TCEA1, SFXN1, ZSWIM8, NLRC4, FST, EIF4EBP2, XXYLT1, ARSB,
SLC25A16, STX5, TMEM87A, PARK7, HDAC2, RWDD3, NCOA2, LRTOMT, TMEM59, MPST, KRAS, ZNF799, RNU4ATAC, YAF2, CDA, MARCHF5, COL2A1, OR2F1, RNF186, TIMM8B, H2AC15, RIF1, PTCH1, MIR3622B, ABCC2,
TPP2, RUNX1-IT1, CBLL1, HIVEP2, FBRSL1, PSMD3, DKC1, SULT2A1, DAB2, ITIH3, INO80D, PLD1, EAPP, KIF12, FREM1, LRATD2, TBC1D17, IER2, RAB14, ARIH1, CNOT2, KPNA2, PTDSS1, SLC23A2, GHRL,
CTDSPL, PROX1, TMEM128, PSMC2, VPS53, DNAJB6, H4C16, LARP4, ZMYND8, RALBP1, PGAP3, SOX12, TTC14, UBE2F-SCLY, ZFP30, PDE1B, MARCKS, CASD1, PSME4, SLC26A1, ALPK2, PRDX3, TAF4B, TLR1, DISC1,
RIGI, H1-10, ADAM28, MIR3610, CTDSP1, DDX10, CNTROB, ZNF616, NFAT5, SNORD42B, MRE11, ATE1, BZW1, CLDN4, PANK1, RBP5, ARIH2, ZNF740, ANAPC13, SEC14L5, PPP1R2, CDC37L1, SRD5A3, PARD3, WDR48,
CDC42EP4, KLHL23, PJA2, ITPR1, F13B, CYP7A1, PLIN3, SAP30, ARHGEF28, HMGB2, FAM161A, VTRNA1-2, FCSK, SCAF8, EIF1, PLXNB1, PROSER1, VAMP5, MBOAT7, PHRF1, PIH1D1, TOMM34, EPC2, MIRLET7F1, LACTB2,
ASB16, RNF43, ATP5MC1, AXIN2, ZNF33B, ATP6V1B1, UST, TXNIP, SNORA71E, TIGD2, PRRG4, TIGD5, CENPQ, TBX3, MCM3, MRPL10, PANX2, CCDC90B, LSG1, ZNF585A, RBP4, CERT1, LRRC61, CPSF1, GSPT1,
SEPSECS, SH2D4A, OLMALINC, IL4R, DLEU2, PPP2R5E, ASGR2, EFL1, NEO1, UHRF2, GP2, PDCD4, TMEM167B, TRAPPC12, ANKRD65, STX10, TERF2IP, CD302, GNB2, FNDC4, C8B, LINC00242, LMBRD2, CARD8, MMP25,
DCHS1, MBP, SIRT5, IFT140, H2BC21, ZDHHC2, GIPR, EFCAB11, BROX, DUSP10, COPS5, UNC93B1, CDK2AP2, INMT-MINDY4, MBOAT4, PLXNA2, AHSG, HP, PXK, IFIT5, OS9, ALDH3A1, PHLDA1, CCDC162P, DLST,
INTS6, KLHDC2, ARRB2, ABCA1, MIR4515, GMDS, PPM1G, UBALD2, IRF2, CRYGD, NCOA6, C5, PSMA3-AS1, LRP10, LINC00254, ADGRF3, SNORD101, KRTAP5-7, CBX2, CCDC43, MIR484, BAZ2A, PLOD2, STX7, TTC21B,
SEL1L, RHBDD3, ZFP62, FRMD1, UQCRH, PABIR3, HMGN3, MT2A, MIR4651, DGKA, A2M, ETFDH, MRPS18C, PARS2, POLD3, HDGF, CBX8, OBI1, SNORA80B, NR1D2, ARNT, MYO18A, LRRC2, UIMC1, ZNF585B,
ALG10B, LINC00240, OAS2, CDC25C, UPP1, COXFA4, OSBPL6, FOXA2, NSL1, PRKN, H2BC15, NEK7, SERPINA6, DBF4, SRP9, RNF128, SHF, BDH1, RSRC1, C2CD2L, CADM1, BTD, TXLNA, CCDC183, USP22,
MANBA, RBM12B, SLC22A25, SLC25A10, JARID2, DSP, PHF8, AAGAB, ZNF487, RIPOR1, CXCL8, EMC8, GLRX, NAB2, IGFBP1, SERPINF2, PNISR, CRBN, WDR19, ZFP91-CNTF, PSMB1, ZNF343, RAB2A, ASGR1, ACBD5,
TP53INP2, FAM47E-STBD1, RCAN3, SFPQ, DRAM2, DNMBP-AS1, CCNP, RRAS, ZNF572, APOH, CTDSP2, PAIP2, PPP1R15A, KCNJ9, IFT46, RBM25, PTPN9, FRAT1, RRP12, ITGA6, SLAIN2, VCAN, CSAD, VTN, RBM34,
MRPS21, IGF1R, NDUFA6, MIR1226, ZNF700, COX19, AGT, PRR11, EXOC3L4, BACH1, MIR300, MIR4756, RPL7L1, SLC25A13, ZNF182, TMUB2, H2AC2P, COX11, FKBP3, RNF144B, DEPTOR, RNF39, ZNF615, UFD1, RACGAP1,
KCND3, ARHGAP12, MIR4470, MCHR1, ACMSD, GALT, GRK4, NPTN, H1-10-AS1, INHA, MEP1A, GCNT3, MIR4638, DCUN1D1, TTC32, CWF19L2, FAAH2, SP3, TMSB10, CNOT6, NIPAL1, KLKB1, FUNDC2, SERPIND1, BCAS3,
SLC9A1, UBL5, CTTNBP2NL, RPH3AL, PART1, HERPUD1, ABHD8, PURG, PREP, SORBS3, CFAP43, VEZF1, DRG2, RPL23AP82, TRIB2, WASF2, MIMT1, ZNF253, MIR4637, ORC2, UBE3C, ASXL2, SNORA60, CPT2, LYL1,
PAIP2B, QRICH1, TACC2, HACL1, ANKRD31, KDM3A, CEP350, SMAD1, LPAL2, SH3KBP1, NT5M, SPIN4, GDAP2, UBALD1, ANKS4B, LIN7A, HIBADH, FBXO30, BTN3A2, ARRDC2, CITED2, MRPS16, GPRC5C, SHC2, SOD2,
MIR30C1, NUMB, ASF1B, SBDS, MIR376B, TGFBR2, FGD4, FAM117B, F7, CDK17, MAN2A1, MIRLET7A1, TDP1, AIG1, ASB9, ARID4A, CNST, MACROD2, IRF2BPL, DNAJB12, NODAL, H3C10, SERINC3, BACH2, NRBF2,
TMEM198B, MTCH1, MIR376A1, PUS10, NME1, MAP1LC3B2, CSF2, MNX1-AS1, FKBP14, USO1, CIRSR, BTBD8, WDR3, DRC7, TPRG1L, SLC45A4, ELOVL6, ZNF638, PTGDR2, ZNF195, PPARGC1A, ATP9A, WWC2, AMH, TMIGD1,
GLO1, BTN2A2, NR0B2, TPD52L2, EPB41L4B, AMPD2, ATOSA, VPS45, FOXJ3, SLC7A2, INSIG2, UBE2F, UBE4B, IKBIP, LINC00111, YTHDC1, TOGARAM2, CCDC159, GOLT1A, ITGB5, TMEM205, PSMD7, FXN, COX4I1, DNAJC5B,
KLF7, XPO7, SELENOO, CCN5, ZNF513, WEE1, ZNF280A, ZNF3, PDHB, ACOT8, RFX3, ZNF548, DOCK11, LRP6, TEX261, EIF2S2, DENR, ART5, LYZ, ZNF17, RBFOX2, BRD8, CADM2, ABTB1, RAB11B,
FARSB, MGST2, SLC35F2, BTF3L4, TMEM170A, ARPC4, LARP7, CYP2R1, SLC7A11, OR6B1, AGA, INTS1, STX2, RAB2B, MIRLET7D, KDELR2, SOS1, ZNF148, BRIP1, H2AZ2, SNX14, RPL27, MANSC1, CBLN3, MAGI1,
RBM22, SREK1IP1, ATOH8, NR1H3, SAT1, AMMECR1L, SELENOP, NFE2L1, APOLD1, SOAT2, SPPL2A, RDH11, MATN3, MIR4523, FANCM, FOXP1, H2AC11, OVOL2, EIF2AK1, MED13L, CFDP1, ARL5A, CP, CUEDC1, FIGN,
TELO2, PGM1, TADA3, MYL12A, TMBIM1, GJD2, TINAG, HMGCR, UBXN7, DGAT1, PTPRH, FUT5, RORC, MAZ, RAD21-AS1, PCMTD1, CAPN13, FOXP2, MIR629, EZH1, SNORA14B, HAVCR2, KLF9, FILIP1L, RPL32P3,
BTG1, IFT20, UBB, ZNF395, CRADD, SH3BGRL2, ANKRD1, ATP8A1, AGPAT1, ZIM2, HAPLN2, EIF2AK3, PCNP, BFSP1, DNAAF1, MLYCD, DUSP6, TMEM140, TFF3, KLF6, KCTD3, UBXN8, PEX5, MIR1281, TM2D3,
ZBTB42, XKR9, ZER1, MIR17HG, ZFAND6, PPP4R3B, GRK5, SNORA13, PANK3, FMR1, EHHADH, RBM33, PNLIPRP1, S100P, MIR623, APPL2, CDKN2D, PMVK, ZFP36L2, MYADM, HAL, PTMS, ADGRG6, BLTP3A, RPS27L,
KYNU, CFAP221, MIR3175, LCAT, WNK4, POLR2A, TST, SNRNP35, ATAD2, DUSP11, DLEU1, SOD3, ZFAND2B, FGF20, MITF, SNORD104, EXPH5, AKT1S1, SERPINA3, RMND5B, PSME3, RCC2, BCCIP, FASLG, NGEF,
ITIH2, FOXN3, CEBPB, KANK4, CRIM1, CFLAR, N4BP2, RNASE4, NR6A1, RAP2A, SNORA6, SFXN3, HPS3, TIMM9, FRAT2, PLAA, CDK8, DBI, NDUFB3, ERBB3, C4BPA, DNAJC12, BOP1, HAVCR1, PIWIL2,
CYP4F11, TLCD1, MARF1, HEXIM1, AEBP2, DTNA, ETV5, HMGA2, PEG3, CCNE1, FDX2, LRPPRC, MIR3622A, SH3RF1, BPNT1, MAOB, SMC3, KIZ, HNF1A, ABCG5, ZNF688, LOXL3, OTUD7B, BTBD19, PSIP1,
ANKRD28, RAPGEF5, YEATS4, PROC, CCT5, IER3, MZT2A, RUSC2, FAM53B, DENND5B, HOXD1, CCN2, PGC, KCTD9, TTC33, PCIF1, STC2, TKFC, F2RL1, NINJ1, SRF, BRD3, ADH4, TTI2, MIR4456,
WDR26, LRRC43, SCLY, KNG1, HEATR5A, SLC25A23, SERPINB9P1, ZNF770, RNF38, HNF4A, GPATCH11, WASHC3, MMUT, PRUNE2, CYP4F12, HSD17B11, PLEKHB2, AKR1B10, FOXO4, UTP14C, KIF9, LMAN2L, TRIM14, ZNF233, HGD,
GREB1, TMEM98, CEP126, YIPF4, DOK6, AGPS, RBMS2, KDM5D, SLC10A5, MADD, SLC7A7, ZNF57, SGPP1, CTDSPL2, MIR4466, CCNDBP1, TJP1, PIK3IP1, UGT2A3, SDR39U1, SLC30A4, TMBIM6, GPT2, ASB8, KRT8,
MYLK4, ISOC2, F2, TFAP4, HES1, SUGT1P3, SUMF1, NEDD4L, IGSF23, CCZ1B, SNHG11, POLK, LRP5, PIM2, TET2, CA5A, METAP1, RBM41, HCAR3, CD46, ERBB2, ATG16L2, ASH1L, CTCF, NAA80,
TMEM86B, POLR3E, MIR3939, NFATC2, NPSR1-AS1, MACROD1, SENP7, GANC, IFT43, ATG2B, AHNAK, H2BC4, STAT1, SYNJ2, ENOX2, ZFX, CWC27, PCK1, MTNR1A, DEF8, TUT1, ANP32E, SRC, ATF2, H4C3,
PLPPR1, SCML4, INTS5, FDFT1, SLC12A6, SF3A3, PPP2R5C, PNRC1, EPHA1, TSPAN4, DGKG, SPTSSA, FIS1, FOXD3, MIR4429, JUNB, SLC17A1, FGA, TFF1, SH3BP5L, LIN52, IBTK, MAX, CDC45, CPEB3,
KLF5, CST5, ELOF1, TRIM44, BCAS1, ARG1, AGXT, DDB1, C3, OTOR, ARSH, NCOA5, ZNF670, SPTLC1, POC5, SAA4, TIMM13, POLR2J4, BPIFB2, CYP27A1, PALMD, SNORD12B, TSPYL1, ARID2, REP15,
RPL4, ARFGEF2, PSMD5, AKR1C4, ROCK1, TF, TNRC6B, GRB7, UBE3D, SLC44A1, HPR, SMARCA1, SLU7, CHCHD3, MIR7-3, ZNF408, UBL7, CAPG, SDF2L1, HSF1, MRPS35, MIR4256, FN3KRP, RFC1, G6PC1,
GPR19, NDUFV2, BIK, DPP4, POLR1C, WDR20, RNF5P1, BLTP3B, MIR375, NEAT1, CCND3, HDAC1, ERCC6, CASP10, PIF1, MIR549A, MYO10, ELF5, HSD17B2, BBS10, AKTIP, EPB41L4A-AS1, H2BC5, EXOSC10, SNORA3A,
PCNT, CLP1, MIR1538, NR1D1, CD68, RNF126, HIPK1, ASCC3, PNN, MTUS1, CD55, MCM6, CCL20, MRPL45P2, PABIR1, USP15, NAB1, F11, SPRED2, CNPPD1, CNN3, PRMT9, WRAP53, GPR108, PLCXD2,
DLGAP5, PDXP, TFDP2, CCNE2, PET117, NDUFB1, CYP2D6, ING4, ILF3, CTNNA1, P4HA3, FLACC1, KIAA0319L, MIR4317, AP2S1, ORC5, ADH6, PLEKHM3, MARCHF3, ACOX2, MBNL2, FMO5, TFB1M, PARP16, IGBP1,
HYKK, RPN2, CREBL2, MIR330, ANKRD36B, PPIL3, SLC7A5P2, STAU2, BZW2, MIR933, PYGL, NOCT, AMACR, RAB4A, PURPL, RPL23AP53, GOLGB1, NBR1, MIR376A2, GTF2B, KDM7A, STK35, ALDH1B1, DVL3, OSTC,
NME1-NME2, GTF3C3, SNAPC1, SMYD5, TLN1, NUDT3, ARHGEF12, DEK, GNG5, OCRL, SNORD12, RIPK4, B4GALT4, CCL16, RAB7A, CRLS1, TRADD, EPRS1, UBQLN1, ZNF670-ZNF695, ZBTB10, MAP2K3, SLC38A3, H1-2, SHCBP1,
RAPGEF3, LRRC75B, SASH1, ZBTB25, UMPS, BTBD1, PTBP2, NEDD1, CPEB2, ZNF709, AURKB, FOSB, GIPC1, ZNF81, GLRX2, ASB1, SAXO2, ASNSD1, LPXN, WASL, APOL2, MIA2, ATP6V0B, ID2, ZNF484,
TSN, CCDC163, ZNF24, VPS37C, COQ8A, CENPN, PIKFYVE, EEF2K, TSPAN8, ZCCHC9, PRCC, ZDHHC9, PPP1CB, PHLPP1, CTSB, VPS4B, RAB20, MRPL1, SLC38A7, CYP3A43, RGPD5, ZMYND11, SAMM50, DDX49, RAD50,
TNFRSF10B, ZNF217, CLUHP3, JADE2, PHAX, RNF213, NAALADL2, IKBKG, MIXL1, TMCO4, DIXDC1, TOR1AIP1, HNF1A-AS1, IL6ST, MOK, HTATSF1, TMEM117, MIR3926-2, AGR2, SMAD9, EIF3B, TMEM14C, HOXC9, APAF1, FGG,
MCM4, ZNF775, DISP3, NIBAN1, PRKRIP1, ZNF69, MIR3678, SLC25A30, ZNF687, RMI2, LGALS8, KPNA7, NIF3L1, GSTO1, KLHL38, MIR7-3HG, KLF10, ZNF282, SLCO2A1, FERMT1, SORL1, SUMF2, MFN2, SPART-AS1, RPL23A,
PGK1, LNPEP, ZBTB40, PLA2G2A, MGMT, CNR2, DPY19L4, ABT1, ELF1, DDX54, TMEM179B, JUND, PFKFB1, SAAL1, FBXL17, AKAP7, H1-4, SMPD3, AKIRIN1, AIDA, ABLIM1, ZW10, RAET1E, FBXL4, OCLN,
MACF1, SRP54, PTGR2, DUSP22, SARDH, INSR, C8A, RXRA, FAM53C, ZHX2, LEFTY1, RIN2, RNU6ATAC, EXOSC2, MYSM1, ZNF614, MSH2, NFIA, MRPL45, EXO1, KRT18, DPP9, SPAG7, GJB1, ST20-MTHFS,
MRPS5, CNNM3, MAML3, PLAC8, KDM2B, ENO2, IPO8, GCKR, ZNF564, HPX, SLC26A6, TNFAIP1, ZSWIM3, MIR4521, NFE2L2, XAB2, LSR, ALG10, CES1, NADK2, ECH1, MRPL23-AS1, ACP2, AFM, SLC30A10,
FBXL18, SERPINC1, DPEP2, RALGAPA1, UGT2B7, MOGAT2, TRIM23, ARHGAP5, RHOB, HULC, ZNF737, DHTKD1, MMACHC, MIR3148, OBSL1, PACRG, GARRE1, SAR1A, PWP1, PDCD6, BMS1P4, CHRNA2, CGNL1, PPIB, LEAP2,
ST7, BAG2, CD109, RCAN3AS, EIF1AY, DLGAP1-AS1, SLC43A1, SUPT16H, SLC22A7, HIGD2B, GDF15, SLC27A5, LIPC, ITM2B, NUDT7, CDCA7L, CEP135, RNF26, ITPR2, CDK3, CCL15, ZMIZ1, ZWILCH, AP4M1, LRRC41,
KLC4, KLHL18, GTPBP1, STK11, CA9, ANXA7, TSG101, TTR, CASTOR3P, SPATA41, MNX1, PA2G4P4, ABCD4, TSC22D4, SSBP1, RSBN1L, SPRY2, TFAM, KIF20B, PPP1R3E, HSD17B6, TIPARP, PPIH, H2AC14, ABCA5,
EXOSC4, DOHH, LIM2, UBE2D3, XPOT, PIK3CA, DCBLD1, RAD21, TCAF1, SDHD, SNTB1, FAM169A, MTR, ISL2, TSPAN33, TCP11L2, GTF3C2, ING1, NEMP1, ACSL5, EPS15, BNIP3, TMEM177, BRF2, YIPF3,
KIAA0408, STXBP4, COBLL1, LSM14A, MIR3189, HSDL1, CENPU, CTTN, GAMT, ATP6V0E1, ADSS2, OAT, TMEM114, DCAF10, RIPK1, LLGL2, ORMDL1, MRPL2, NAT1, PPA1, CARD6, NT5C, ST8SIA1, PTBP3, UCHL3,
SEPTIN12, DCTN1, SPATS2L, SLC16A5, PDZD7, TRIB1, RPL19, AASDH, MAT1A, KARS1, TK1, FBXL8, TIA1, GDF5, RETREG2, HMGB1, ZDHHC17, CEP63, GLI4, TXNDC11, SLC39A1, TALDO1, INPP4A, SLC39A14, POLG,
CPSF4L, STAG2, WDR74, DMXL1, MBD6, COG3, HRG, CEP57L1, ACSS3, NKAPP1, USP49, DHX8, EPB42, NUMA1, CCND1, MIR3193, GLTPD2, KPNA1, UTP18, MRPL55, ZNF883, ARHGAP1, REXO2, SOX5, STIL,
SOD1, HEXIM2, ARHGAP28, A1BG, GPX2, PCBP1, CA14, MRPL36, ASPH, ZNF761, PRG4, ITPRID2, USP42, SENP8, TRA2A, POP7, MRPL15, TAF15, ABHD12, SERPINA10, SLC29A3, SNORD49B, TPR, DNAH14, AGMAT,
OLFML1, ACOT7, YAP1, HMCN1, SLC25A40, ASAP1-IT1, IFT74, WRN, AFP, SNAP29, ORC6, NUDT18, EFNA1, GUSBP2, PTP4A1, ARHGAP24, GGH, MBTPS1, INMT, TCF7L2, UQCRC2, UNC5B, PI4KA, METTL9, CABLES1,
BSDC1, ZBTB5, CNOT8, COBL, APOC3, KIF20A, SRI, FRG1BP, ELL, YAE1, RFK, TOP2B, TMEM212, PFDN4, ADCY10, GALNT18, DNAJC25, SNX24, PSMA5, MED17, PAQR7, SLC9A8, ZSWIM4, KANSL3, KIF25,
MAP3K4, DCAF8, UGT2B4, GOLGA5, TRIM8, TCEANC2, CREB3, DNAJC14, SNORD71, IL17F, MIR4664, DARS1, DENND2C, FOXO3, IQCH, NOP14, CXXC4, SELENBP1, FXR1, BSG, CD164, LRRFIP2, PGAP1, LDLR, RNF145,
COMMD3, DHRS7B, LRRC25, PRKDC, ATP9B, ZNF579, MIR2278, CMBL, TOR2A, PDSS2, MMP2, BCL2L14, FZD3, SACK1H, DNAJC25-GNG10, SRSF3, COX17, QPCT, SLC6A14, SELENOW, ELK3, MIR3124, RMND1, ELP2, HM13,
MAN1A1, SUPT4H1, GAREM1, TATDN2, ABHD4, GRB2, ANKRD40, ASF1A, NRSN2, CFD, MPHOSPH10, CPB2, ZBTB2, ZC3H6, MXD4, PKM, RPL35A, CENPC, RPS6KA5, PSKH1, ORM2, FBXO28, KLRF2, MIR3684, KDSR,
GPATCH2, RBM39, TMEM8B, TUBA1B

Experiment (factor, cell type, genome): FOXA1 HEPG2 HG19
